Organism: Homo sapiens
Source: Harmonizome dataset GeneRIF Biological Term Annotations
Set type: biological term
Association: gene-biological term associations from literature-supported statements describing functions of genes
Measurement: association by literature curation

Genes (92):
- CHIT1 (chitinase 1)
- KITLG (KIT ligand)
- THBS1 (thrombospondin 1)
- APOE (apolipoprotein E)
- DERL2 (derlin 2)
- EDEM2 (ER degradation enhancing alpha-mannosidase like protein 2)
- HLA-B (major histocompatibility complex, class I, B)
- P2RX7 (purinergic receptor P2X 7)
- CTSB (cathepsin B)
- PTPRC (protein tyrosine phosphatase receptor type C)
- ST6GAL1 (ST6 beta-galactoside alpha-2,6-sialyltransferase 1)
- ITGB6 (integrin subunit beta 6)
- GNE (glucosamine (UDP-N-acetyl)-2-epimerase/N-acetylmannosamine kinase)
- SCARB1 (scavenger receptor class B member 1)
- DMBT1 (deleted in malignant brain tumors 1)
- FBXO6 (F-box protein 6)
- SERPINA1 (serpin family A member 1)
- VTN (vitronectin)
- APOB (apolipoprotein B)
- LGALS3 (galectin 3)
- DLG1 (discs large MAGUK scaffold protein 1)
- MLEC (malectin)
- NRP1 (neuropilin 1)
- MCFD2 (multiple coagulation factor deficiency 2, ER cargo receptor complex subunit)
- SGK1 (serum/glucocorticoid regulated kinase 1)
- BCAM (basal cell adhesion molecule (Lutheran blood group))
- LGALS1 (galectin 1)
- VCP (valosin containing protein)
- ITGAM (integrin subunit alpha M)
- MASP2 (MBL associated serine protease 2)
- FN1 (fibronectin 1)
- TLR2 (toll like receptor 2)
- ENGASE (endo-beta-N-acetylglucosaminidase)
- LEP (leptin)
- CD93 (CD93 molecule)
- SPP1 (secreted phosphoprotein 1)
- NGLY1 (N-glycanase 1)
- B3GAT2 (beta-1,3-glucuronyltransferase 2)
- NFKB1 (nuclear factor kappa B subunit 1)
- SELE (selectin E)
- PDPN (podoplanin)
- LAMC2 (laminin subunit gamma 2)
- RHBG (Rh family B glycoprotein)
- TF (transferrin)
- CFH (complement factor H)
- EFNB2 (ephrin B2)
- EDEM1 (ER degradation enhancing alpha-mannosidase like protein 1)
- LGALS8 (galectin 8)
- C1QTNF1 (C1q and TNF related 1)
- IL15RA (interleukin 15 receptor subunit alpha)
- SELPLG (selectin P ligand)
- CD209 (CD209 molecule)
- CANX (calnexin)
- LGALS3BP (galectin 3 binding protein)
- IL2RB (interleukin 2 receptor subunit beta)
- ACR (acrosin)
- DERL3 (derlin 3)
- MBTPS1 (membrane bound transcription factor peptidase, site 1)
- CTLA4 (cytotoxic T-lymphocyte associated protein 4)
- DSG1 (desmoglein 1)
- B3GNT2 (UDP-GlcNAc:betaGal beta-1,3-N-acetylglucosaminyltransferase 2)
- BACE1 (beta-secretase 1)
- RHCG (Rh family C glycoprotein)
- CCR5 (C-C motif chemokine receptor 5)
- COLEC12 (collectin subfamily member 12)
- CX3CL1 (C-X3-C motif chemokine ligand 1)
- CREG2 (cellular repressor of E1A stimulated genes 2)
- CD44 (CD44 molecule (IN blood group))
- NPC1 (NPC intracellular cholesterol transporter 1)
- CTSL (cathepsin L)
- PRKCSH (PRKCSH beta subunit of glucosidase II)
- ST8SIA6 (ST8 alpha-N-acetyl-neuraminide alpha-2,8-sialyltransferase 6)
- IGFBP3 (insulin like growth factor binding protein 3)
- TUSC3 (tumor suppressor candidate 3)
- UGGT1 (UDP-glucose glycoprotein glucosyltransferase 1)
- MBL2 (mannose binding lectin 2)
- DSG3 (desmoglein 3)
- IL2RG (interleukin 2 receptor subunit gamma)
- IL2RA (interleukin 2 receptor subunit alpha)
- LMAN1 (lectin, mannose binding 1)
- GP1BA (glycoprotein Ib platelet subunit alpha)
- CXCL14 (C-X-C motif chemokine ligand 14)
- VHL (von Hippel-Lindau tumor suppressor)
- SPN (sialophorin)
- DMP1 (dentin matrix acidic phosphoprotein 1)
- IMPG1 (interphotoreceptor matrix proteoglycan 1)
- LMAN2L (lectin, mannose binding 2 like)
- ITGB8 (integrin subunit beta 8)
- LGALS4 (galectin 4)
- TMPRSS2 (transmembrane serine protease 2)
- CD4 (CD4 molecule)
- SELL (selectin L)

Set: glycoproteins
